Disease: X-linked external auditory canal atresia-dilated internal auditory canal-facial dysmorphism syndrome
Species: Homo sapiens
Database: Orphanet rare diseases and associated genes
Description: A rare syndromic genetic deafness characterized by congenital hearing loss, atresia or stenosis of the external auditory canal, dilated internal auditory canal, malformation of the inner ear (incomplete separation of the cochlea basal turn from the fundus of the internal auditory canal), in combination with abnormal auricular shape and facial dysmorphism (including thick eyebrows, ptosis, broad nasal root, and telecanthus). Intelligence is normal and developmental delay is absent.
Identifier: ORPHA:500188
Parent terms: is a Pinnae and external auditory canal anomaly; is a Rare syndromic genetic deafness

Associated genes (1):
- GPRASP2 (G protein-coupled receptor associated sorting protein 2): disease-causing germline mutation(s), PMID:28096187
